# Hyperextensible skin

Organism: Homo sapiens
Source: Enrichr library DisGeNET
Set type: genes associated with a disease
Resource: https://www.disgenet.org

Genes (41):
- ADAMTS2 (ADAM metallopeptidase with thrombospondin type 1 motif 2)
- AKT3 (AKT serine/threonine kinase 3)
- ALDH18A1 (aldehyde dehydrogenase 18 family member A1)
- ANTXR1 (ANTXR cell adhesion molecule 1)
- ATP7A (ATPase copper transporting alpha)
- B3GALT6 (beta-1,3-galactosyltransferase 6)
- B4GALT7 (beta-1,4-galactosyltransferase 7)
- BRAF (B-Raf proto-oncogene, serine/threonine kinase)
- C1R (complement C1r)
- C1S (complement C1s)
- CHST14 (carbohydrate sulfotransferase 14)
- COL1A1 (collagen type I alpha 1 chain)
- COL1A2 (collagen type I alpha 2 chain)
- COL3A1 (collagen type III alpha 1 chain)
- COL5A1 (collagen type V alpha 1 chain)
- COL5A2 (collagen type V alpha 2 chain)
- FGD1 (FYVE, RhoGEF and PH domain containing 1)
- FGF10 (fibroblast growth factor 10)
- FGFR2 (fibroblast growth factor receptor 2)
- FGFR3 (fibroblast growth factor receptor 3)
- FKBP14 (FKBP prolyl isomerase 14)
- GORAB (golgin, RAB6 interacting)
- KRAS (KRas proto-oncogene, GTPase)
- MAP2K1 (mitogen-activated protein kinase kinase 1)
- MAP2K2 (mitogen-activated protein kinase kinase 2)
- PAX2 (paired box 2)
- PDGFRB (platelet derived growth factor receptor beta)
- PLOD1 (procollagen-lysine,2-oxoglutarate 5-dioxygenase 1)
- PRDM5 (PR/SET domain 5)
- PTPN11 (protein tyrosine phosphatase non-receptor type 11)
- PYCR1 (pyrroline-5-carboxylate reductase 1)
- RAF1 (Raf-1 proto-oncogene, serine/threonine kinase)
- RIN2 (Ras and Rab interactor 2)
- SKI (SKI proto-oncogene)
- SLC2A10 (solute carrier family 2 member 10)
- SLC39A13 (solute carrier family 39 member 13)
- SLC7A7 (solute carrier family 7 member 7)
- TNXB (tenascin XB)
- TRPS1 (transcriptional repressor GATA binding 1)
- TWIST2 (twist family bHLH transcription factor 2)
- ZNF469 (zinc finger protein 469)
